Organism: Homo sapiens
Source: miEAA, miRTarBase mature

microRNAs (5):
hsa-miR-3133 hsa-miR-4695-3p hsa-miR-548b-3p hsa-miR-602 hsa-miR-8485

microRNA set: MYO16
